# alpha-L-arabinofuranosidase activity

Organism: Mus musculus
Source: Gene Ontology annotations
Aspect: molecular function
Evidence codes: IEA electronic annotation

Catalysis of the hydrolysis of terminal non-reducing alpha-L-arabinofuranoside residues in alpha-L-arabinosides.

Genes annotated directly (2):
- Otog (otogelin): enables, IEA
- Otogl (otogelin-like): enables, IEA

Identifier: GO:0046556
Synonyms: polysaccharide alpha-L-arabinofuranosidase activity
Parent terms: is a hydrolase activity, hydrolyzing O-glycosyl compounds
